Signature: StemCell_Lim08_14genes
Species: Homo sapiens
Database: GeneSigDB
Description: Table 4 Genes associated with lipid biosynthesis
Tissue: Stem Cell
Study organism: Human
Platform: affy_U133Plus2
Source paper: PMID 18510698, Table41

Genes (14):
CMAS, COQ2, ERG28, FADS2, FASN, FDPS, IDI1, NSDHL, SC5D, SCD, SQLE, STARD4, TBXAS1, TM7SF2
